GO term: D-glucuronate catabolic process
Species: Macaca mulatta
Database: Gene Ontology annotations
Description: The chemical reactions and pathways resulting in the breakdown of D-glucuronate, the D-enantiomer of glucuronate.
Identifier: GO:0042840
Synonyms: D-glucuronate breakdown; D-glucuronate catabolism; D-glucuronate degradation
Parent terms: is a glucuronate catabolic process
Aspect: biological process
Evidence codes: IEA electronic annotation

Genes annotated directly (3):
- SORD (sorbitol dehydrogenase): involved in, IEA
- DCXR (dicarbonyl and L-xylulose reductase): involved in, IEA
- AKR1A1 (aldo-keto reductase family 1 member A1): involved in, IEA
